Organism: Homo sapiens
Source: Enrichr library DisGeNET
Set type: genes associated with a disease
Resource: https://www.disgenet.org

Genes (306):
ABCC8, ABHD5, ACADM, ACADS, ACADVL, ACTA1, ADAMTS10, ADCY6, ADGRG6, ADSL, AGL, AGRN, AIMP1, ALG14, ALG2, ALG3, ANO5, ANTXR2, ANXA3, AP1S2, ARX, ASXL1, ATP2A1, ATRX, AUTS2,
B3GALNT2, B4GAT1, BAG3, BICD2, BIN1, BLTP1, CAPN3, CASK, CAV3, CCDC78, CDK5, CFL2, CHAT, CHCHD10, CHKB, CHRNA1, CHRNA4, CHRNB1, CHRND, CHRNE, CHRNG, CHST14, CLCF1, CNTN1, CNTNAP1,
COL12A1, COL4A1, COL4A2, COL6A1, COL6A2, COL6A3, COL9A3, COLQ, CPT2, CRLF1, CRPPA, CRYAB, CTDP1, CUL4B, DAG1, DCX, DES, DHCR24, DMD, DMPK, DNAJB6, DNM2, DOK7, DOLK, DPAGT1,
DPM1, DPM2, DPM3, DUX4, DYNC1H1, DYSF, EBP, ECEL1, EGR2, EIF2S3, EMD, EOMES, ERBB2, ERBB3, ERCC1, ERCC2, ERCC5, ERCC6, ERCC8, ERGIC1, ETFA, ETFB, ETFDH, EXOSC3, FAM111B,
FAM20C, FBN2, FBN3, FGD1, FGFR2, FGFR3, FHL1, FKBP10, FKBP14, FKRP, FKTN, FLNA, FLNB, FLNC, GAA, GARS1, GBA1, GBE1, GCK, GDAP1, GFER, GFPT1, GLDN, GLE1, GMPPB,
GNE, GPC3, GRN, HADH, HADHA, HADHB, HNRNPA1, HSPG2, HYMAI, IBA57, IGHMBP2, INS, IRF6, ISCU, ITGA6, ITGA7, ITGB4, KAT6B, KBTBD13, KCNJ11, KIF14, KIF5C, KLHL40, KLHL41, KLHL7,
L1CAM, LAMA2, LAMP2, LARGE1, LDB3, LGI4, LMNA, LMOD3, LPIN1, MAGEL2, MATR3, MED12, MEGF10, MFN2, MICU1, MPZ, MTM1, MTMR1, MUSK, MYBPC1, MYF6, MYH14, MYH2, MYH3, MYH7,
MYH8, MYMK, MYO9A, MYOD1, MYOT, NAIP, NALCN, NEB, NEFL, NEK9, OFD1, ORAI1, PABPN1, PDX1, PEX1, PEX10, PEX11B, PEX12, PEX13, PEX14, PEX16, PEX19, PEX26, PEX3, PEX5,
PEX6, PEX7, PFKM, PI4KA, PIEZO2, PIP, PIP5K1C, PLAGL1, PLEC, PLOD1, PLOD2, PNPLA2, POLG, POMGNT1, POMGNT2, POMK, POMT1, POMT2, POR, PRG4, PRH1, PRH2, PSD3, PSMB8, PUS1,
PYGM, RAPSN, RBCK1, RBM10, RFT1, RIPK4, RRM2B, RYR1, SCARF2, SCN4A, SELENON, SEPSECS, SGCA, SGCB, SGCD, SGCG, SHPK, SIL1, SKI, SLC22A5, SLC25A4, SLC25A42, SLC35A3, SLC52A3, SLC5A7,
SLC6A9, SLC9A6, SMAD3, SMAD4, SMCHD1, SMIM10L2A, SMN1, SMN2, SMPD4, SNRPN, SNURF, STAC3, STAT3, STIM1, STIM2, STMN1, SYNE1, SYNE2, SYT2, TBCD, TBX22, TCAP, TGFB2, TGFB3, TGFBR1,
TGFBR2, TIA1, TK2, TMEM43, TNNI2, TNNT1, TNNT3, TPM2, TPM3, TRIM32, TRPV4, TSC1, TSEN2, TSEN34, TSEN54, TTN, TUBB2A, UBA1, UNC50, UTRN, VCP, VIPAS39, VPS33B, VPS39, VPS8,
YARS2, ZC4H2, ZFP57, ZIC3, ZMPSTE24, ZNF335

Gene list: Arthrogryposis
